Organism: Homo sapiens
Source: CellMarker 2.0
Tissue: Adrenal gland
Condition: Adrenal neuroblastoma

Marker genes (1):
- PCP4 (Purkinje cell protein 4): experiment (PMID 32946775)

Cell type: Purkinje cell, Adrenal gland, Adrenal neuroblastoma
Cell Ontology: CL:0000121
Papers: Single-Cell Characterization of Malignant Phenotypes and Developmental Trajectories of Adrenal Neuroblastoma. Cancer cell 2020 (PMID 32946775)
